Organism: Canis lupus familiaris
Source: miRDB v6.0 (part 2 of 2)
Method: targets predicted by MirTarget, scored from 50 to 100; a score above 80 is most likely real

Transcript models since retired from RefSeq, score 80 or more, continued:
XM_005639051 XM_005639052 XM_005639053 XM_005639054 XM_005639377 XM_005639380 XM_005639479 XM_005639510 XM_005639513 XM_005639514 XM_005639605 XM_005639668 XM_005639724 XM_005639726 XM_005639759 XM_005639910 XM_005639911 XM_005639928 XM_005639934 XM_005639937 XM_005639938 XM_005639941 XM_005640013 XM_005640018 XM_005640027
XM_005640066 XM_005640074 XM_005640152 XM_005640158 XM_005640185 XM_005640189 XM_005640199 XM_005640209 XM_005640216 XM_005640234 XM_005640238 XM_005640239 XM_005640314 XM_005640317 XM_005640370 XM_005640371 XM_005640411 XM_005640506 XM_005640507 XM_005640558 XM_005640560 XM_005640561 XM_005640562 XM_005640564 XM_005640572
XM_005640594 XM_005640596 XM_005640597 XM_005640615 XM_005640718 XM_005640991 XM_005641029 XM_005641030 XM_005641032 XM_005641037 XM_005641038 XM_005641102 XM_005641159 XM_005641169 XM_005641170 XM_005641171 XM_005641174 XM_005641191 XM_005641194 XM_005641252 XM_005641551 XM_005641552 XM_005641568 XM_005641761 XM_005641781
XM_005641856 XM_005641857 XM_005641892 XM_005642000 XM_005642175 XM_005642265 XM_005642266 XM_014106244 XM_014106275 XM_014106282 XM_014106336 XM_014106337 XM_014106389 XM_014106390 XM_014106394 XM_014106396 XM_014106401 XM_014106405 XM_014106470 XM_014106476 XM_014106494 XM_014106497 XM_014106499 XM_014106503 XM_014106504
XM_014106524 XM_014106537 XM_014106538 XM_014106563 XM_014106564 XM_014106568 XM_014106594 XM_014106604 XM_014106638 XM_014106720 XM_014106739 XM_014106742 XM_014106756 XM_014106875 XM_014106889 XM_014106900 XM_014106958 XM_014106969 XM_014106970 XM_014106971 XM_014106972 XM_014106973 XM_014106974 XM_014106975 XM_014106976
XM_014106977 XM_014106978 XM_014106979 XM_014106981 XM_014106982 XM_014106983 XM_014106984 XM_014106985 XM_014107016 XM_014107079 XM_014107080 XM_014107081 XM_014107331 XM_014107332 XM_014107333 XM_014107336 XM_014107367 XM_014107396 XM_014107399 XM_014107400 XM_014107476 XM_014107479 XM_014107517 XM_014107574 XM_014107575
XM_014107675 XM_014107829 XM_014107830 XM_014107950 XM_014108009 XM_014108244 XM_014108305 XM_014108309 XM_014108322 XM_014108325 XM_014108326 XM_014108327 XM_014108328 XM_014108329 XM_014108330 XM_014108331 XM_014108332 XM_014108333 XM_014108334 XM_014108335 XM_014108339 XM_014108340 XM_014108342 XM_014108345 XM_014108429
XM_014108430 XM_014108432 XM_014108433 XM_014108454 XM_014108455 XM_014108500 XM_014108542 XM_014108543 XM_014108544 XM_014108545 XM_014108546 XM_014108547 XM_014108580 XM_014108600 XM_014108635 XM_014108660 XM_014108662 XM_014108689 XM_014108711 XM_014108758 XM_014108759 XM_014108789 XM_014108899 XM_014108951 XM_014108966
XM_014108968 XM_014108984 XM_014109036 XM_014109037 XM_014109038 XM_014109096 XM_014109175 XM_014109177 XM_014109179 XM_014109221 XM_014109223 XM_014109224 XM_014109225 XM_014109236 XM_014109237 XM_014109238 XM_014109239 XM_014109277 XM_014109282 XM_014109309 XM_014109310 XM_014109311 XM_014109312 XM_014109378 XM_014109433
XM_014109484 XM_014109492 XM_014109493 XM_014109540 XM_014109555 XM_014109556 XM_014109575 XM_014109576 XM_014109582 XM_014109670 XM_014109676 XM_014109703 XM_014109725 XM_014109727 XM_014109731 XM_014109733 XM_014109734 XM_014109735 XM_014109736 XM_014109750 XM_014109751 XM_014109752 XM_014109753 XM_014109754 XM_014109756
XM_014109769 XM_014109770 XM_014109779 XM_014109780 XM_014109782 XM_014109783 XM_014109789 XM_014109790 XM_014109791 XM_014109886 XM_014109891 XM_014109994 XM_014109998 XM_014110005 XM_014110006 XM_014110007 XM_014110008 XM_014110015 XM_014110050 XM_014110070 XM_014110093 XM_014110113 XM_014110114 XM_014110115 XM_014110116
XM_014110117 XM_014110119 XM_014110125 XM_014110133 XM_014110134 XM_014110156 XM_014110160 XM_014110162 XM_014110173 XM_014110174 XM_014110175 XM_014110176 XM_014110177 XM_014110178 XM_014110179 XM_014110180 XM_014110181 XM_014110182 XM_014110183 XM_014110184 XM_014110185 XM_014110188 XM_014110189 XM_014110190 XM_014110231
XM_014110262 XM_014110264 XM_014110265 XM_014110266 XM_014110267 XM_014110268 XM_014110348 XM_014110380 XM_014110382 XM_014110383 XM_014110384 XM_014110385 XM_014110423 XM_014110440 XM_014110449 XM_014110452 XM_014110563 XM_014110564 XM_014110566 XM_014110567 XM_014110577 XM_014110582 XM_014110585 XM_014110586 XM_014110592
XM_014110593 XM_014110594 XM_014110596 XM_014110597 XM_014110598 XM_014110631 XM_014110653 XM_014110654 XM_014110658 XM_014110665 XM_014110667 XM_014110668 XM_014110686 XM_014110688 XM_014110689 XM_014110713 XM_014110716 XM_014110749 XM_014110751 XM_014110752 XM_014110753 XM_014110754 XM_014110755 XM_014110756 XM_014110757
XM_014110758 XM_014110759 XM_014110785 XM_014110787 XM_014110788 XM_014110813 XM_014110817 XM_014110821 XM_014110822 XM_014110825 XM_014110904 XM_014110909 XM_014110912 XM_014110961 XM_014110962 XM_014110995 XM_014110996 XM_014110997 XM_014110998 XM_014110999 XM_014111000 XM_014111001 XM_014111002 XM_014111007 XM_014111008
XM_014111013 XM_014111016 XM_014111017 XM_014111018 XM_014111020 XM_014111039 XM_014111041 XM_014111044 XM_014111046 XM_014111056 XM_014111070 XM_014111087 XM_014111089 XM_014111090 XM_014111091 XM_014111107 XM_014111109 XM_014111205 XM_014111326 XM_014111327 XM_014111342 XM_014111343 XM_014111344 XM_014111346 XM_014111347
XM_014111349 XM_014111369 XM_014111552 XM_014111553 XM_014111554 XM_014111555 XM_014111556 XM_014111557 XM_014111558 XM_014111561 XM_014111599 XM_014111609 XM_014111610 XM_014111618 XM_014111623 XM_014111629 XM_014111633 XM_014111660 XM_014111661 XM_014111662 XM_014111663 XM_014111703 XM_014111720 XM_014111721 XM_014111722
XM_014111742 XM_014111743 XM_014111744 XM_014111745 XM_014111787 XM_014111788 XM_014111814 XM_014111815 XM_014111837 XM_014111839 XM_014111918 XM_014111919 XM_014111942 XM_014111953 XM_014111983 XM_014111995 XM_014112024 XM_014112028 XM_014112029 XM_014112077 XM_014112096 XM_014112208 XM_014112226 XM_014112264 XM_014112265
XM_014112276 XM_014112294 XM_014112333 XM_014112351 XM_014112385 XM_014112386 XM_014112387 XM_014112388 XM_014112389 XM_014112390 XM_014112391 XM_014112392 XM_014112393 XM_014112633 XM_014112634 XM_014112662 XM_014112716 XM_014112767 XM_014112790 XM_014112812 XM_014112814 XM_014112851 XM_014112878 XM_014112912 XM_014112932
XM_014112933 XM_014112934 XM_014113011 XM_014113012 XM_014113025 XM_014113026 XM_014113027 XM_014113028 XM_014113029 XM_014113031 XM_014113032 XM_014113034 XM_014113092 XM_014113096 XM_014113099 XM_014113107 XM_014113109 XM_014113112 XM_014113124 XM_014113126 XM_014113128 XM_014113156 XM_014113157 XM_014113158 XM_014113159
XM_014113165 XM_014113186 XM_014113242 XM_014113282 XM_014113332 XM_014113333 XM_014113402 XM_014113404 XM_014113405 XM_014113436 XM_014113456 XM_014113457 XM_014113506 XM_014113510 XM_014113513 XM_014113623 XM_014113627 XM_014113718 XM_014113721 XM_014113731 XM_014113732 XM_014113733 XM_014113734 XM_014113735 XM_014113736
XM_014113785 XM_014113821 XM_014113823 XM_014113824 XM_014113827 XM_014113828 XM_014113856 XM_014113891 XM_014113893 XM_014113895 XM_014113910 XM_014113911 XM_014113925 XM_014113989 XM_014113990 XM_014114043 XM_014114044 XM_014114045 XM_014114046 XM_014114047 XM_014114050 XM_014114147 XM_014114307 XM_014114488 XM_014114489
XM_014114493 XM_014114500 XM_014114504 XM_014114535 XM_014114536 XM_014114549 XM_014114551 XM_014114552 XM_014114553 XM_014114697 XM_014114763 XM_014114787 XM_014114795 XM_014114800 XM_014114809 XM_014114852 XM_014114974 XM_014115029 XM_014115091 XM_014115135 XM_014115167 XM_014115237 XM_014115238 XM_014115239 XM_014115243
XM_014115244 XM_014115336 XM_014115338 XM_014115376 XM_014115424 XM_014115439 XM_014115442 XM_014115447 XM_014115449 XM_014115490 XM_014115597 XM_014115654 XM_014115655 XM_014115656 XM_014115701 XM_014115770 XM_014115774 XM_014115781 XM_014115783 XM_014115834 XM_014115841 XM_014115842 XM_014115882 XM_014115927 XM_014115928
XM_014115929 XM_014115939 XM_014115955 XM_014115956 XM_014116002 XM_014116010 XM_014116012 XM_014116029 XM_014116110 XM_014116112 XM_014116119 XM_014116133 XM_014116140 XM_014116182 XM_014116183 XM_014116184 XM_014116213 XM_014116237 XM_014116312 XM_014116313 XM_014116331 XM_014116334 XM_014116432 XM_014116464 XM_014116465
XM_014116517 XM_014116518 XM_014116592 XM_014116596 XM_014116597 XM_014116658 XM_014116660 XM_014116661 XM_014116663 XM_014116664 XM_014116719 XM_014116759 XM_014116776 XM_014116837 XM_014116839 XM_014116847 XM_014116869 XM_014116944 XM_014117116 XM_014117127 XM_014117196 XM_014117213 XM_014117221 XM_014117246 XM_014117330
XM_014117333 XM_014117335 XM_014117336 XM_014117356 XM_014117358 XM_014117359 XM_014117374 XM_014117375 XM_014117376 XM_014117377 XM_014117378 XM_014117379 XM_014117388 XM_014117399 XM_014117408 XM_014117471 XM_014117496 XM_014117509 XM_014117512 XM_014117517 XM_014117522 XM_014117523 XM_014117524 XM_014117525 XM_014117606
XM_014117607 XM_014117608 XM_014117609 XM_014117610 XM_014117671 XM_014117679 XM_014117680 XM_014117740 XM_014117752 XM_014117753 XM_014117754 XM_014117755 XM_014117756 XM_014117757 XM_014117758 XM_014117759 XM_014117760 XM_014117761 XM_014117764 XM_014117765 XM_014117766 XM_014117767 XM_014117768 XM_014117779 XM_014117780
XM_014117781 XM_014117782 XM_014117783 XM_014117784 XM_014117787 XM_014117797 XM_014117898 XM_014117902 XM_014117903 XM_014117904 XM_014117905 XM_014117906 XM_014117907 XM_014117908 XM_014117910 XM_014117911 XM_014117912 XM_014117973 XM_014117990 XM_014118027 XM_014118028 XM_014118095 XM_014118102 XM_014118103 XM_014118104
XM_014118118 XM_014118119 XM_014118122 XM_014118123 XM_014118124 XM_014118144 XM_014118145 XM_014118146 XM_014118147 XM_014118148 XM_014118149 XM_014118151 XM_014118169 XM_014118217 XM_014118218 XM_014118259 XM_014118274 XM_014118376 XM_014118383 XM_014118402 XM_014118433 XM_014118451 XM_014118452 XM_014118506 XM_014118507
XM_014118510 XM_014118552 XM_014118591 XM_014118592 XM_014118596 XM_014118665 XM_014118802 XM_014118822 XM_014118836 XM_014118843 XM_014118946 XM_014119017 XM_014119018 XM_014119019 XM_014119266 XM_014119274 XM_014119284 XM_014119287 XM_014119290 XM_014119293 XM_014119297 XM_014119298 XM_014119301 XM_014119347 XM_014119351
XM_014119419 XM_014119420 XM_014119421 XM_014119422 XM_014119423 XM_014119424 XM_014119425 XM_014119448 XM_014119450 XM_014119515 XM_014119516 XM_014119517 XM_014119519 XM_014119521 XM_014119562 XM_014119563 XM_014119569 XM_014119570 XM_014119572 XM_014119573 XM_014119576 XM_014119616 XM_014119617 XM_014119693 XM_014119694
XM_014119695 XM_014119724 XM_014119725 XM_014119796 XM_014119934 XM_014119938 XM_014119983 XM_014119990 XM_014120003 XM_014120004 XM_014120005 XM_014120006 XM_014120028 XM_014120031 XM_014120095 XM_014120105 XM_014120106 XM_014120107 XM_014120108 XM_014120109 XM_014120110 XM_014120111 XM_014120112 XM_014120113 XM_014120114
XM_014120115 XM_014120116 XM_014120117 XM_014120120 XM_014120121 XM_014120122 XM_014120123 XM_014120124 XM_014120125 XM_014120126 XM_014120131 XM_014120136 XM_014120156 XM_014120231 XM_014120280 XM_014120281 XM_014120400 XM_014120446 XM_014120447 XM_014120448 XM_014120449 XM_014120496 XM_014120524 XM_014120525 XM_014120526
XM_014120527 XM_014120528 XM_014120529 XM_014120552 XM_014120578 XM_014120678 XM_014120756 XM_014120778 XM_014120800 XM_014120854 XM_014120860 XM_014120861 XM_014120867 XM_014120868 XM_014120869 XM_014120872 XM_014120885 XM_014120907 XM_014120909 XM_014120923 XM_014120934 XM_014120940 XM_014120953 XM_014120954 XM_014120955
XM_014120956 XM_014121029 XM_014121147 XM_014121148 XM_014121149 XM_014121158 XM_014121159 XM_014121237 XM_014121238 XM_014121239 XM_014121240 XM_014121241 XM_014121242 XM_014121243 XM_014121308 XM_014121360 XM_014121361 XM_014121362 XM_014121364 XM_014121365 XM_014121366 XM_014121401 XM_014121402 XM_014121403 XM_014121404
XM_014121405 XM_014121426 XM_014121436 XM_014121437 XM_014121440 XM_014121441 XM_014121496 XM_014121516 XM_014121521 XM_014121569 XM_014121570 XM_014121572 XM_014121574 XM_014121575 XM_014121576 XM_014121604 XM_014121672 XM_014121673 XM_014121674 XM_014121675 XM_014121705 XM_014121706 XM_014121983 XM_014122004 XM_014122005
XM_014122125 XM_014122127 XM_014122285 XM_014122353 XM_014122355 XM_014122357 XM_014122435 XM_014122436 XM_014122486 XM_014122522 XM_014122566 XM_014122567 XM_014122580 XM_014122581 XM_014122586 XM_014122587 XM_014122601 XM_014122602 XM_014122603 XM_014122604 XM_014122621 XM_014122708 XM_014122709 XM_014122711 XM_014122714
XM_014122715 XM_014122717 XM_014122718 XM_014122719 XM_014122720 XM_014122721 XM_014122722 XM_014122724 XM_014122725 XM_014122726 XM_014122728 XM_014122729 XM_014122746 XM_014122747 XM_014122781 XM_014122784 XM_531833 XM_532127 XM_532184 XM_532215 XM_532288 XM_532540 XM_532635 XM_533013 XM_533391
XM_533499 XM_533705 XM_534280 XM_534537 XM_534828 XM_535028 XM_535225 XM_535270 XM_535430 XM_535463 XM_535503 XM_535590 XM_535893 XM_536035 XM_536048 XM_536248 XM_536338 XM_536371 XM_536397 XM_536508 XM_537186 XM_537432 XM_537472 XM_537589 XM_537972
XM_537978 XM_538413 XM_538484 XM_538509 XM_538815 XM_539041 XM_539059 XM_539128 XM_539528 XM_540396 XM_540881 XM_540977 XM_541002 XM_541580 XM_542656 XM_543340 XM_543825 XM_544080 XM_544134 XM_544407 XM_544664 XM_544680 XM_544702 XM_544814 XM_545115
XM_545156 XM_545359 XM_545481 XM_545547 XM_545600 XM_545633 XM_546269 XM_546342 XM_546374 XM_546814 XM_547086 XM_547151 XM_547272 XM_547289 XM_547338 XM_547506 XM_548171 XM_548376 XM_549173 XM_549280 XM_549364 XM_843419 XM_843445 XM_843488 XM_843708
XM_843875 XM_844298 XM_844427 XM_844487 XM_844510 XM_844587 XM_844670 XM_844788 XM_844832 XM_845041 XM_845216 XM_845295 XM_845331 XM_845370 XM_845600 XM_845605 XM_846055 XM_846336 XM_846431 XM_846459 XM_846737 XM_846901 XM_846983 XM_847252 XM_847294
XM_847417 XM_847672 XM_847692 XM_848066 XM_848148 XM_848200 XM_848788 XM_848855 XM_848986 XM_849125 XM_849396 XM_849522 XM_849877 XM_850141 XM_850350 XM_850887 XM_851357 XM_851678 XM_852262 XM_852283 XM_852361 XM_852470 XM_853513 XM_853830 XM_854453
XM_855759 XM_856020 XM_856052 XM_856322 XM_856960 XM_858020 XM_858168 XM_860226 XM_861041 XM_861457 XM_861699 XM_861842 XM_863433

microRNA: cfa-miR-8881
